Human immunodeficiency virus type 2 (ISOLATE SBLISY): curated Gene Ontology annotations
Source: UniProt-GOA
Evidence codes: ISS sequence or structural similarity

host cell plasma membrane (cellular component, GO:0020002)
- gag (Gag polyprotein): located in, ISS

virion membrane (cellular component, GO:0055036)
- gag: located in, ISS
